AT1G68670 binding targets
Arabidopsis thaliana, Plant Cistrome DAP-seq (O'Malley et al. 2016)

Family: G2like
Product: myb-like transcription factor family protein
GEO sample: GSM1925305
Assay: DAP-seq on PCR-amplified, unmethylated leaf genomic DNA
Peaks: 2114
Target rule: peak summit from 1,000 bp upstream to 200 bp downstream of the gene start

Genes with a peak near their start (651):
PHT1;5, AT5G63130, AT5G51650, AT1G34070, AT1G66060, AT5G61310, AT3G49550, IMPA-2, TGA3, AT3G61680, AT3G46950, AT4G17612, AT1G12830, AMT1;4, GDPD6, AT2G40230, DEG15, AT3G08750, MIND, AT1G68180, AT3G20980, PRXQ, AT5G37920, BSMT1, ERF1-3,
ATSPO11-1, DGAT2, RAP74, AT1G16430, AtLEA4-1, AT1G30470, IMS2, NPC4, AT1G27710, AT5G18750, AT5G38030, AT4G26180, GATA10, AT4G30240, AT2G31945, AT3G01572, AT5G44690, SOT17, AT1G30300, CYP709B1, NF-YA7, TROL, AT2G01023, MAKR5, AT5G01320,
AT3G04760, KUP5, PLDP2, AT3G03080, AT2G22620, AT5G17460, PPa2, UMAMIT19, PPCK2, NTL, AT3G03610, AT3G25970, AT2G18240, AT5G37420, AT4G38340, CPK21, AT3G27860, AT5G20885, AT5G17340, SMP2, AT5G54820, AT5G63070, AT3G12850, AT4G11440, AT4G34500,
RLK4, AT1G27090, NUDT16, DWA1, AT4G13840, AT3G49520, PLDALPHA3, AT5G05365, GAMMA-VPE, AT2G12977, GolS3, AT5G63120, AT2G32050, AHP3, AT4G38060, AT3G26730, AT1G15120, AT3G11470, AT4G17850, AT3G45245, CYP705A6, AT5G06890, AT5G03030, ARF6, AT2G23070,
ZW18, AT3G48060, IAA19, AT2G29820, AT3G14205, AT5G37460, CBL2, AT1G32010, AT4G39986, AT1G22630, SPP, AT5G26290, AT4G02840, AT4G09360, GLU2, AT3G24000, ENODL10, EDA35, AT3G51510, AT4G27850, AT5G45020, AT1G67620, AT1G44542, ERF1, PP2C74,
AT2G25370, AT3G16840, TOC132, AT4G01735, KCS17, EXPA2, AT2G28430, AT2G17710, AT3G25790, AT5G06670, LUL3, AT5G18320, PAE2, AT5G45640, AT1G80130, PRA1.G1, AT4G00500, AT5G03420, BT3, AT5G35604, AT2G24780, SPX4, AT3G25233, PEPC1, AT5G64880,
SDG40, BZIP53, AT5G59270, PP2C5, NAC006, PFD3, AT1G57720, LST8-2, AT3G13223, AT2G22030, AT1G16760, AT2G16594, AT4G34170, AT4G30040, AT5G56570, VPS28-1, KNATM, AT2G37880, VSP2, AT3G44006, AT2G17360, ZIP8, AT1G75360, AT4G22840, FBA8,
AT5G37670, SAG12, ML5, AT1G19660, AT5G41320, AT1G07520, AT1G64590, FTSH12, AT1G67780, AT1G06240, HDR, AT5G38180, SPX1, MYB12, AT4G02220, CPSF160, MIR162a, AT5G39471, AT5G07710, AT2G17140, PAP17, AT3G59160, AT3G50373, AT5G10690, VPS26B,
AT4G26730, GDPD3, ACR10, AT2G28440, EIF2 ALPHA, AT5G64710, LZF1, VDAC2, TBP1, AT2G43450, AT5G35740, AT5G63690, GATA20, AT1G12810, AT5G60964, FLD, AT3G01400, AT3G12915, NIT4, AT3G25720, PHS1, AT5G54890, AT2G09795, SPHK1, AT5G37410,
AT1G34480, AT3G53065, AT1G09640, AT1G32930, AT4G17720, AT3G28430, TIL2, AT1G16445, AT2G39790, OPT1, AT2G21250, AT1G12938, BMY3, AT1G30880, AT2G45250, AT3G28956, LHCA4, AT5G09445, NF-YA5, AT4G09520, AT5G23650, AT1G71000, SBH1, CIPK19, ESK1,
ATMRK1, AT3G57460, PAP24, PAP11, CLPB3, RSL2, NF-YC9, AT4G15053, RTM1, AT4G21630, RABG3c, AT5G56452, AT4G01023, AT5G66940, PIN1AT, AT2G31005, AT3G22580, OPT9, AT1G79190, PGK, EMB2804, AT5G49500, CRK12, AT3G06019, AT1G23690,
MGDC, AT5G36228, AT3G10440, SYP23, AT3G50210, AT1G34060, AREB3, AT5G26250, MUR1, FRS7, AT4G39810, TMT3, OTP82, U2AF35B, AT5G60963, PCL1, AT1G55750, ALDH10A9, AT5G65570, DCAF1, CYP704A2, AT1G76350, AT2G11891, AT3G25030, AT1G30290,
AT3G45210, MIR395f, AT3G53580, AGT2, AT3G49744, AT3G03790, MES16, CP33, PIA1, AT4G36850, AT5G37667, PFA-DSP4, LSH10, RPS2, TIP, AT1G60370, AT1G28640, AT2G21930, AT5G48440, HBP5, AT5G55510, NRAMP2, AT3G19970, KUP3, PAB6,
ftsh3, UPL6, CDT1B, ECH2, UGT84A3, AT1G55630, AT4G03965, AT4G20290, SRG3, CXE5, AT5G44040, ARP, DGD2, AT2G33710, AT2G36053, AT2G22400, AT1G17860, GSR 1, AT5G02180, FLA18, ARF16, AT2G39490, SIRANBP, DUR3, DGK4,
AT2G24250, AT4G18110, AT1G70030, AT2G46490, AT1G22610, AT4G00520, ARI15, AT2G38646, LTI78, AT4G13968, TTL, AT1G12470, NP2, PUP4, AGD11, AT5G42610, BFT, AT3G47070, LBD35, AT1G26200, LIS, GLN1;4, AAE15, AT3G01570, AT3G14172,
AT1G74510, ALN, RLK, AT3G23470, PPC2, AT5G62730, PLA2-BETA, AT2G39500, AT2G43180, AT4G16695, AT4G23000, NDA2, LIN2, AT1G21738, MAD2, AT3G05540, AT3G53840, AT2G18590, NUDT8, AT4G34630, SQD2, MC8, AT1G73600, AT1G06830, MGD2,
AGL105, AT5G56730, NF-YB12, AT5G24070, FUM1, PMEI5, AT1G06900, ATSPS4F, AT5G55830, DSS1(V), PAP19, AT4G35905, AT1G50110, ERD5, AT2G02148, AT1G59725, AT5G46871, AT5G47890, UKL2, AT5G59610, AT4G37235, AT5G64541, FRS3, AT1G53030, AT1G64235,
AT3G52870, AT4G33770, AT4G14490, AT5G53880, TPP, ENT7, AT3G26616, EIF4B2, AT5G36190, AT5G41120, NRT1.8, LCR17, AMT2, CKA3, UCNL, AT3G02650, RPS5A, NAKR2, AT4G19520, AT5G64735, PPX1, AT3G03570, AT4G01740, AT3G05675, AT1G52780,
APC2, AT1G13920, RPS18C, AT1G65483, ADH1, LOH1, VIM5, AT2G46910, PAPS2, AT4G33540, BAM1, AT2G08986, SCPL43, AT1G31950, AT3G12590, AT4G00525, AT4G18740, OPT2, MIR827, AT2G19350, XTH28, AT4G21950, COL3, AT5G37430, AT3G12860,
AT1G73660, AT4G14500, AT5G23640, AT5G62900, AT5G18940, AT1G72480, AT1G70790, AT3G61678, AT2G18465, AT3G20978, AT2G36261, ACHT3, AT5G10340, RAB11c, AT4G22850, AT2G37050, AT1G32020, AT5G48550, IDH2, AT3G09040, AT1G04300, AT1G20460, AT1G20735, AGO9, AT2G28620,
LHCA1, MTM2, AT1G22470, AT4G29990, RTFL12, FH, AT3G62422, AT1G25550, AT4G03565, AT1G64370, AT5G11600, AT2G07362, AT1G56350, RTM3, AT2G31560, AT1G64295, AT1G08040, AT4G14385, AT5G02760, AT5G41860, AT2G33420, OPR2, AT1G63660, AT3G28958, SPX2,
TCX2, AT5G53045, AT2G46915, CRTISO, AAT, TAO1, AT5G51730, AT3G14280, AT4G03250, AT4G26670, FAP2, AT2G36632, AT5G24593, AT3G10210, PHP, AT5G38820, BCAT-2, RLP3, AT3G60540, AT4G16630, AT5G49380, AT2G31010, AT5G53048, ZAT7, AT2G37420,
AT5G41614, AT5G57700, AT1G67600, AT5G10710, ACS10, AT1G08005, AT5G44050, AT3G13600, AT1G23610, AT5G50423, AT2G41360, AT2G30530, PGIP2, AT5G64670, AT3G05500, AT2G42885, AT4G27250, GDH3, MS2, AT4G39880, APO2, AT3G44510, AT1G55700, MIR778, FC1,
AT1G50410, AT1G26773, TIM23-2, PHO2, AT3G32180, AT5G38396, SNRK2.3, AT5G26800, AT5G54375, AT3G49540, HB-7, AT5G61540, AT3G10430, AT5G18090, TGG3, ACR4, MCC1, MET1, AT5G52882, AT4G18950, NAC13, ER, FKBP15-1, AT3G58900, AT2G16595,
AT1G26771, SYTA, ML3, AT3G52920, DUT1, MIR395e, AT2G24600, AT4G13030, AT3G25240, HIR2, AT1G67350, AT4G38980, MIR399a, AT3G13224, SBI1, AT1G34041, AT3G50020, AT4G29970, AHA10, AT4G34360, AT4G37225, AT4G11750, AT5G47740, CEN2, AT2G33260,
SYP81, SEC8, AT4G30570, AT1G76640, SQS1, AT2G37840, AT4G14390, AT2G27505, AT4G18100, AT1G70505, HSFA1E, ASN3, UMAMIT38, DGK2, AT5G37890, AT2G24020, CBL1, AT1G68670, AT3G21790, AT5G24840, AT5G45560, AT1G80950, AT3G61800, PSAD-2, FLA20,
AT3G59910
